Organism: Homo sapiens
Source: Harmonizome dataset GO Biological Process Annotations 2025
Set type: biological process
Association: gene-biological process associations from curated gene annotations
Measurement: association by literature curation

Genes (38):
- ST6GAL1 (ST6 beta-galactoside alpha-2,6-sialyltransferase 1)
- DPM1 (dolichyl-phosphate mannosyltransferase subunit 1, catalytic)
- UBE2J1 (ubiquitin conjugating enzyme E2 J1)
- MPDU1 (mannose-P-dolichol utilization defect 1)
- FUT8 (fucosyltransferase 8)
- ALG1 (ALG1 chitobiosyldiphosphodolichol beta-mannosyltransferase)
- RPN1 (ribophorin I)
- OST4 (oligosaccharyltransferase complex subunit 4, non-catalytic)
- ALG8 (ALG8 alpha-1,3-glucosyltransferase)
- SRD5A3 (steroid 5 alpha-reductase 3)
- DDOST (dolichyl-diphosphooligosaccharide--protein glycosyltransferase non-catalytic subunit)
- STT3B (STT3 oligosaccharyltransferase complex catalytic subunit B)
- MOGAT1 (monoacylglycerol O-acyltransferase 1)
- UGGT1 (UDP-glucose glycoprotein glucosyltransferase 1)
- DPAGT1 (dolichyl-phosphate N-acetylglucosaminephosphotransferase 1)
- MGAT5 (alpha-1,6-mannosylglycoprotein 6-beta-N-acetylglucosaminyltransferase)
- B4GALNT2 (beta-1,4-N-acetyl-galactosaminyltransferase 2 (SID blood group))
- DAD1 (defender against cell death 1)
- MAGT1 (magnesium transporter 1)
- ALG9 (ALG9 alpha-1,2-mannosyltransferase)
- MOGAT2 (monoacylglycerol O-acyltransferase 2)
- ALG13 (ALG13 UDP-N-acetylglucosaminyltransferase subunit)
- DERL3 (derlin 3)
- UGGT2 (UDP-glucose glycoprotein glucosyltransferase 2)
- ALG3 (ALG3 alpha-1,3- mannosyltransferase)
- ALG5 (ALG5 dolichyl-phosphate beta-glucosyltransferase)
- STT3A (STT3 oligosaccharyltransferase complex catalytic subunit A)
- ALG2 (ALG2 alpha-1,3/1,6-mannosyltransferase)
- NUDT14 (nudix hydrolase 14)
- ALG10B (ALG10 alpha-1,2-glucosyltransferase B)
- ALG12 (ALG12 alpha-1,6-mannosyltransferase)
- ALG6 (ALG6 alpha-1,3-glucosyltransferase)
- RFT1 (RFT1 glycolipid translocator homolog)
- ALG14 (ALG14 UDP-N-acetylglucosaminyltransferase subunit)
- ALG11 (ALG11 alpha-1,2-mannosyltransferase)
- OSTC (oligosaccharyltransferase complex non-catalytic subunit)
- KRTCAP2 (keratinocyte associated protein 2)
- TUSC3 (tumor suppressor candidate 3)

Gene list: protein N-linked glycosylation via asparagine
The glycosylation of protein via the N4 atom of peptidyl-asparagine forming N4-glycosyl-L-asparagine; the most common form is N-acetylglucosaminyl asparagine; N-acetylgalactosaminyl asparagine and N4 glucosyl asparagine also occur. This modification typically occurs in extracellular peptides with an N-X-(ST) motif. Partial modification has been observed to occur with cysteine, rather than serine or threonine, in the third position; secondary structure features are important, and proline in the second or fourth positions inhibits modification. (Gene Ontology, GO_0018279)
Link: http://amigo.geneontology.org/amigo/term/GO:0018279
